Organism: Mus musculus
Source: miEAA, GO Annotations indirect mature

microRNAs (50):
- mmu-miR-105
- mmu-miR-10a-5p
- mmu-miR-10b-5p
- mmu-miR-1195
- mmu-miR-1199-5p
- mmu-miR-124-3p
- mmu-miR-128-3p
- mmu-miR-129-5p
- mmu-miR-139-5p
- mmu-miR-1894-5p
- mmu-miR-1896
- mmu-miR-1938
- mmu-miR-1946a
- mmu-miR-1970
- mmu-miR-207
- mmu-miR-26a-5p
- mmu-miR-291a-3p
- mmu-miR-294-3p
- mmu-miR-295-3p
- mmu-miR-298-5p
- mmu-miR-29a-3p
- mmu-miR-302a-3p
- mmu-miR-302b-3p
- mmu-miR-302d-3p
- mmu-miR-3066-5p
- mmu-miR-3079-5p
- mmu-miR-3082-5p
- mmu-miR-3089-5p
- mmu-miR-30e-5p
- mmu-miR-3110-5p
- mmu-miR-339-5p
- mmu-miR-343
- mmu-miR-376c-3p
- mmu-miR-453
- mmu-miR-466b-3p
- mmu-miR-466c-3p
- mmu-miR-466l-3p
- mmu-miR-466p-3p
- mmu-miR-467b-5p
- mmu-miR-5125
- mmu-miR-5135
- mmu-miR-546
- mmu-miR-599
- mmu-miR-665-3p
- mmu-miR-706
- mmu-miR-709
- mmu-miR-712-5p
- mmu-miR-759
- mmu-miR-804
- mmu-miR-876-5p

microRNA set: triglyceride lipase activity (GO:0004806)
